GO term: metanephric renal vesicle morphogenesis
Species: Gallus gallus
Database: Gene Ontology annotations
Description: The process in which the anatomical structures of the metanephric renal vesicle are generated and organized. The renal vesicle is the primordial structure of the metanephric nephron epithelium, and is formed by the condensation of mesenchymal cells.
Identifier: GO:0072283
Parent terms: is a renal vesicle morphogenesis; part of metanephric nephron morphogenesis
Child terms with annotated genes: mesenchymal to epithelial transition involved in metanephros morphogenesis (4); metanephric renal vesicle formation (2)
Aspect: biological process
Evidence codes: IEA electronic annotation

Genes annotated directly (1):
- LHX1 (LIM homeobox 1): involved in, IEA

Further genes annotated to more specific terms (5):
- GREM1 (gremlin 1, DAN family BMP antagonist)
- SMO (smoothened, frizzled class receptor)
- SALL1 (spalt like transcription factor 1)
- KIF26B (kinesin family member 26B)
- GDNF (glial cell derived neurotrophic factor)
